microRNA set: EPB41L2
Species: Homo sapiens
Database: miEAA, NPInter mature

microRNAs (111):
hsa-miR-639 hsa-miR-644a hsa-miR-34a-3p hsa-miR-371a-3p hsa-miR-454-3p hsa-miR-1256 hsa-miR-1276 hsa-miR-1-3p hsa-miR-561-3p hsa-miR-604 hsa-miR-374c-5p hsa-miR-4253 hsa-miR-377-3p hsa-miR-449b-3p hsa-miR-589-3p hsa-miR-613 hsa-miR-606 hsa-miR-520d-3p hsa-miR-578 hsa-miR-1299 hsa-miR-675-3p hsa-miR-130b-3p hsa-miR-767-3p hsa-miR-616-3p hsa-miR-541-3p
hsa-miR-3119 hsa-miR-647 hsa-miR-558 hsa-miR-484 hsa-miR-1207-3p hsa-miR-1304-5p hsa-miR-140-3p hsa-miR-3188 hsa-miR-4305 hsa-miR-4316 hsa-miR-3127-5p hsa-miR-890 hsa-miR-1229-3p hsa-miR-10a-3p hsa-miR-1182 hsa-miR-206 hsa-miR-548m hsa-miR-196a-3p hsa-miR-15b-3p hsa-miR-574-3p hsa-miR-1284 hsa-miR-185-3p hsa-miR-3155a hsa-miR-485-3p hsa-miR-3074-3p
hsa-miR-582-3p hsa-miR-300 hsa-miR-1287-5p hsa-miR-2355-5p hsa-miR-16-2-3p hsa-miR-381-3p hsa-miR-545-3p hsa-miR-369-3p hsa-miR-96-3p hsa-miR-891b hsa-miR-1914-3p hsa-miR-379-3p hsa-miR-609 hsa-miR-655-3p hsa-miR-1909-3p hsa-miR-221-3p hsa-miR-182-3p hsa-miR-548c-3p hsa-miR-330-3p hsa-miR-3154 hsa-miR-1306-3p hsa-miR-522-3p hsa-miR-649 hsa-miR-122-3p hsa-miR-411-3p
hsa-miR-3148 hsa-miR-147a hsa-miR-449a hsa-miR-33a-3p hsa-miR-195-3p hsa-miR-92a-1-5p hsa-miR-593-3p hsa-miR-331-3p hsa-miR-583 hsa-miR-568 hsa-miR-335-3p hsa-miR-376c-3p hsa-miR-499a-3p hsa-miR-548p hsa-miR-1271-5p hsa-miR-135a-3p hsa-miR-579-3p hsa-miR-4257 hsa-miR-3126-3p hsa-miR-409-3p hsa-miR-338-3p hsa-miR-2114-3p hsa-miR-224-3p hsa-miR-576-3p hsa-miR-548q
hsa-miR-4318 hsa-miR-524-3p hsa-miR-3128 hsa-miR-1236-3p hsa-miR-196b-3p hsa-miR-4311 hsa-miR-1267 hsa-miR-1202 hsa-miR-555 hsa-miR-124-3p hsa-miR-370-3p
